# Epidermal acanthosis

Organism: Homo sapiens
Source: Human Phenotype Ontology gene annotations

Diffuse hypertrophy or thickening of the stratum spinosum of the epidermis (prickle cell layer of the skin).

Genes with this phenotype in their diseases (58):
- AAGAB (alpha and gamma adaptin binding protein): palmoplantar keratoderma, punctate type 1A (OMIM:148600); Punctate palmoplantar keratoderma type 1 (ORPHA:79501, frequent)
- AKT1 (AKT serine/threonine kinase 1): Proteus syndrome (OMIM:176920)
- ALOX12B (arachidonate 12-lipoxygenase, 12R type): autosomal recessive congenital ichthyosis 2 (OMIM:242100)
- ALOXE3 (arachidonate epidermal lipoxygenase 3): autosomal recessive congenital ichthyosis 2 (OMIM:242100)
- ATP2A2 (ATPase sarcoplasmic/endoplasmic reticulum Ca2+ transporting 2): acrokeratosis verruciformis (OMIM:101900, 1/1); Acrokeratosis verruciformis of Hopf (ORPHA:79151, very frequent)
- CARD14 (caspase recruitment domain family member 14): psoriasis 2 (OMIM:602723)
- CAST (calpastatin): peeling skin-leukonuchia-acral punctate keratoses-cheilitis-knuckle pads syndrome (OMIM:616295, 1/1)
- CCDC91 (coiled-coil domain containing 91): Acrokeratoelastoidosis of Costa (ORPHA:38, very frequent)
- CDSN (corneodesmosin): Hypotrichosis simplex of the scalp (ORPHA:90368, frequent)
- CERS3 (ceramide synthase 3): autosomal recessive congenital ichthyosis 9 (OMIM:615023, 1/1)
- CIB1 (calcium and integrin binding 1): epidermodysplasia verruciformis, susceptibility to, 3 (OMIM:618267)
- CLDN1 (claudin 1): neonatal ichthyosis-sclerosing cholangitis syndrome (OMIM:607626)
- COL14A1 (collagen type XIV alpha 1 chain): Punctate palmoplantar keratoderma type 1 (ORPHA:79501, frequent)
- CSTA (cystatin A): peeling skin syndrome 4 (OMIM:607936, occasional)
- CYP4F22 (cytochrome P450 family 4 subfamily F member 22): autosomal recessive congenital ichthyosis 5 (OMIM:604777)
- DSC3 (desmocollin 3): hereditary hypotrichosis with recurrent skin vesicles (OMIM:613102, 1/1)
- DSG1 (desmoglein 1): palmoplantar keratoderma i, striate, focal, or diffuse (OMIM:148700, 3/3)
- DSP (desmoplakin): keratosis palmoplantaris striata 2 (OMIM:612908, 1/1)
- EGFR (epidermal growth factor receptor): inflammatory skin and bowel disease, neonatal, 2 (OMIM:616069, 1/1)
- ELOVL1 (ELOVL fatty acid elongase 1): ichthyotic keratoderma, spasticity, hypomyelination, and dysmorphic facial features (OMIM:618527, 2/2)
- ENPP1 (ectonucleotide pyrophosphatase/phosphodiesterase 1): hypopigmentation-punctate palmoplantar keratoderma syndrome (OMIM:615522)
- EXPH5 (exophilin 5): epidermolysis bullosa simplex 4, localized or generalized intermediate, autosomal recessive (OMIM:615028, 1/1)
- GJA1 (gap junction protein alpha 1): erythrokeratodermia variabilis et progressiva 3 (OMIM:617525, 3/3)
- GJB2 (gap junction protein beta 2): KID syndrome (ORPHA:477, frequent)
- GJB3 (gap junction protein beta 3): erythrokeratodermia variabilis et progressiva 1 (OMIM:133200)
- GJB6 (gap junction protein beta 6): KID syndrome (ORPHA:477, frequent)
- GRHL2 (grainyhead like transcription factor 2): nail and teeth abnormalities-marginal palmoplantar keratoderma-oral hyperpigmentation syndrome (OMIM:616029, 3/3)
- IL1RN (interleukin 1 receptor antagonist): sterile multifocal osteomyelitis with periostitis and pustulosis (OMIM:612852, 3/3)
- IL36RN (interleukin 36 receptor antagonist): psoriasis 14, pustular (OMIM:614204, 8/8)
- INSR (insulin receptor): insulin-resistance syndrome type A (OMIM:610549, 1/1)
- IRF4 (interferon regulatory factor 4): immunodeficiency 131 (OMIM:621097, 1/1)
- JUP (junction plakoglobin): Naxos disease (OMIM:601214, 1/1)
- KDSR (3-ketodihydrosphingosine reductase): erythrokeratodermia variabilis et progressiva 4 (OMIM:617526)
- KLK11 (kallikrein related peptidase 11): ichthyosis with erythrokeratoderma (OMIM:620507)
- KRT1 (keratin 1): epidermolytic ichthyosis (OMIM:113800); Epidermolytic palmoplantar keratoderma (ORPHA:2199, frequent)
- KRT10 (keratin 10): epidermolytic hyperkeratosis 2B, autosomal recessive (OMIM:620707, 4/4)
- KRT13 (keratin 13): white sponge nevus 2 (OMIM:615785)
- KRT16 (keratin 16): Epidermolytic palmoplantar keratoderma (ORPHA:2199, frequent)
- KRT6C (keratin 6C): palmoplantar keratoderma, nonepidermolytic, focal or diffuse (OMIM:615735)
- KRT74 (keratin 74): Hypotrichosis simplex of the scalp (ORPHA:90368, frequent)
- KRT9 (keratin 9): Epidermolytic palmoplantar keratoderma (ORPHA:2199, frequent)
- LIPN (lipase family member N): autosomal recessive congenital ichthyosis 8 (OMIM:613943, 1/1)
- LORICRIN (loricrin cornified envelope precursor protein): Keratoderma hereditarium mutilans with ichthyosis (ORPHA:79395, occasional)
- MBTPS2 (membrane bound transcription factor peptidase, site 2): Olmsted syndrome, X-linked (OMIM:300918)
- NIPAL4 (NIPA like domain containing 4): autosomal recessive congenital ichthyosis 6 (OMIM:612281)
- NLRP1 (NLR family pyrin domain containing 1): autoinflammation with arthritis and dyskeratosis (OMIM:617388); corneal intraepithelial dyskeratosis-palmoplantar hyperkeratosis-laryngeal dyskeratosis syndrome (OMIM:615225)
- NSDHL (NAD(P) dependent 3-beta-hydroxysteroid dehydrogenase NSDHL): CHILD syndrome (ORPHA:139, frequent); CHILD syndrome (OMIM:308050, 1/2)
- PERP (p53 apoptosis effector related to PMP22): Olmsted syndrome 2 (OMIM:619208, 2/2)
- POGLUT1 (protein O-glucosyltransferase 1): Dowling-Degos disease 4 (OMIM:615696)
- SERPINB7 (serpin family B member 7): palmoplantar keratoderma, Nagashima type (OMIM:615598)
- SERPINB8 (serpin family B member 8): peeling skin syndrome 5 (OMIM:617115)
- SLC27A4 (solute carrier family 27 member 4): ichthyosis prematurity syndrome (OMIM:608649, 10/10)
- SLURP1 (secreted LY6/PLAUR domain containing 1): Mal de Meleda (ORPHA:87503, frequent)
- SMARCAD1 (SNF2 related chromatin remodeling ATPase with DExD box 1): BASAN syndrome (OMIM:129200); palmoplantar keratoderma-sclerodactyly syndrome (OMIM:181600)
- SPINK5 (serine peptidase inhibitor Kazal type 5): Netherton syndrome (OMIM:256500, 9/9)
- TGM1 (transglutaminase 1): autosomal recessive congenital ichthyosis 1 (OMIM:242300); Bathing suit ichthyosis (ORPHA:100976, very frequent)
- WNT10A (Wnt family member 10A): odonto-onycho-dermal dysplasia (OMIM:257980)
- ZNF750 (zinc finger protein 750): seborrhea-like dermatitis with psoriasiform elements (OMIM:610227)

Further genes annotated to more specific terms (3):
DCLRE1C, RAG2, RAG1

Identifier: HP:0025092
Synonyms: Acanthosis; Acanthotic epidermis; Thickening of upper layer of skin
Parent terms: is a Abnormal epidermal morphology
Child terms with annotated genes: Psoriasiform acanthosis (4)
